# mmu-miR-6940-3p

Organism: Mus musculus
Source: DIANA-TarBase v9

Targets supported by HITS-CLIP (1):
Trp63
